# TBX15 (T-box transcription factor 15)

Organism: Homo sapiens
Source: ChEA3 tissue library, heart
Content: genes co-expressed with the factor in samples of this tissue

Co-expressed genes (300):
CALML6, MYH8, PADI2, SCN4A, FHL3, ARPP21, MYLK2, TMOD4, MYL11, RYR1, MYH2, PPP1R27, LBX1, CACNA1S, MYH1, MYL1, AMPD1, IGFN1, PPDPFL, TNNI2, MYF6, MYBPC2, TNNC2, ATP2A1, SMTNL1,
NEB, CACNG1, MYBPC1, ITIH6, PRKAG3, CLCN1, MYH3, AGBL1, LRRC30, PFKFB1, SIX1, UCP3, STAC3, CIMIP2B, ART1, TNNT3, RP11-259P15.4, DUSP29, TP63, MYOZ1, NOS1, SH2D1B, ATP2B2, SLC36A2, UNC13C,
CHRNA10, KLHL40, ARX, SLC8A3, CA3, TMEM52, RP5-966M1.6, USP6, PRKCQ, RP11-390M11.1, TMEM233, SLAMF6P1, SALL4P7, CHRND, PLCD4, LRRC3B, MYH15, BOLL, RP11-46I8.4, KIAA0408, ANKRD23, NEURL1, KRT18P62, MSTN, KCNA7,
FGF6, ASB5, MYOZ3, CASTOR3P, BIN1, RP11-345K20.2, SLN, HNRNPA1P66, ATP1B4, YIPF7, PA2G4P3, FBP2, PHKA1P1, TNNT1, DDIT4L, RP11-730A19.5, JPH1, ANKRD39, ADARB2, ALX4, HSPA8P6, MYOT, DENND2C, ADCY2, CACNB1,
CLTCL1, SNRPGP4, RBM22P1, CASQ1, PYGM, VGLL2, AGMAT, RHOBTB1, CDHR4, BEST3, ITGB6, AF121897.4, MFSD1P1, STAG3, DIRAS2, RP11-18B3.3, PAX7, TRIM72, FAM181A, CDH20, CHRNB1, MYOD1, ACTN3, HNRNPA1P70, ZIC4,
KERA, CXCR6, CHAD, RPL18AP3, ABLIM2, GBX1, SERBP1P6, KRT42P, AC096664.2, MAMSTR, RP11-1042B17.2, MYF5, AQP4, AC096949.1, RP5-1087E8.2, AC017028.1, MYOG, PDE4C, SIX4, TSPYL6, ELOCP33, CASTOR2, DEPTOR, LSMEM1, RYR3,
PHKA1, CNKSR1, AMPD3, ASB16, DYRK1B, RPL13AP5, KCNT1, SLC38A4, RPS2P46, PAX3, COL4A3, RAPSN, HDAC4, KRTAP9-6, CMBL, TMEM38A, ATP1A4, SDAD1P4, CAPN3, RP11-259G18.2, AC069542.1, MLXIP, APOL5, SYCP1, KLHL33,
KLHL41, GDA, CNNM3, SPATA31G1, CCNL2P1, MYLK4, RP11-497H16.5, EGF, RTN2, CTD-2540L5.9, CCR9, PFKFB3, PCNT, RP11-328L11.1, TMCO2, RPS6P20, RPL21P122, HYAL4, EN1, AC013439.4, CTRC, MSS51, OR10AD1, PKNOX2, RP11-64B16.2,
IL12RB2, MYOC, AL354828.2, KRT17P4, OSBPL6, MAPK12, DUSP13B, TPM2, RP11-5N19.3, PSMD10P2, P2RX6, ITGAD, FLT1P1, ZFHX4, RASA4B, RP11-346I3.2, RPL18AP2, IGHVII-28-2, SHROOM2P1, MSANTD1, CFAP100, CTD-2265D6.2, CLIP1, ANGPTL7, RP13-198D9.4,
RBM22P2, TMEM14EP, SLC2A5, RP11-368J22.2, GPD1, RP11-2I17.1, TRIM7, CTD-2146O16.1, AC008914.1, MN1, FILIP1L, AC016712.1, MEGF10, SYPL2, GHR, RP11-1348G14.1, AC073072.1, ARRDC2, AC111200.2, IQCN, OPTN, GTF2IP11, CSTL1, AL353898.1, KCNS3,
RP3-340B19.5, FEM1A, IGHVII-44-3, FLYWCH1P1, CAMK2G, IL23R, ZBTB16, AC074019.2, LRRC66, ASB4, RP11-528A10.2, AC004019.10, IGHVII-20-3, RASA4, FAM184B, RORC, LINGO4, ASB12, GUSBP5, CTB-134H23.3, CTD-2651B20.5, KNOP1P4, SH2B2, AL132640.1, TERB1,
CDH18, FLJ42102, KIAA1217, CFAP107, RNF157, USP25, GPT2, IZUMO2, MAP2K6, LPIN1, MAPT, AC004953.1, BCL6, CTC-543D15.1, AL645728.1, DMRT2, UBAP1L, ACER1, AC092933.4, RP11-486O13.5, RP11-1023L17.2, NFIX, KLHL34, AC107081.1, DDX3P1
